Hemosiderosis
Homo sapiens, Harmonizome dataset DisGeNET Gene-Disease Associations

An iron metabolism disease that has_material_basis_in an accumulation of hemosiderin, an iron-storage complex, resulting in iron overload. (Human Disease Ontology, DOID_12119)

Link: https://www.disgenet.org/browser/0/1/0/C0019114
Set type: disease
Association: gene-disease associations curated from genetic association studies
Measurement: genetic association by data aggregation from genome-wide association and other genetic association studies

Genes (8):
HAMP, ACSM3, TNFRSF1A, TTR, GDF15, HP, HFE, CP
